Organism: Mus musculus
Source: miEAA, miRWalk GO mature

microRNAs (6):
mmu-miR-30e-5p, mmu-miR-301b-3p, mmu-miR-340-5p, mmu-miR-136-5p, mmu-miR-758-3p, mmu-miR-9-5p

microRNA set: GO0097120 receptor localization to synapse
